Disease: autosomal recessive intellectual developmental disorder 68
Species: Homo sapiens
Database: Rat Genome Database disease ontology annotations
Description: An autosomal recessive intellectual developmental disorder that has material basis in homozygous mutation in the TRMT1 gene on chromosome 19p13.
Identifier: DOID:0081229
Synonyms: mental retardation, autosomal recessive 68; MRT68; TRMT1-related condition
Parent terms: is a autosomal recessive intellectual developmental disorder
Evidence codes: IAGP association of genotype and phenotype

Genes annotated directly (1):
- TRMT1 (tRNA methyltransferase 1): IAGP from ClinVar; IAGP from OMIM; IAGP from ClinVar PMID:25741868
